# olfactory epithelium

Organism: Danio rerio
Source: ZFIN single-gene phenotypes, by affected structure or process
Aspect: zebrafish anatomy

Nasal epithelium wherein ciliated olfactory receptor neurons, supporting cells, and basal cells are located.  The olfactory epithelium bowl-shaped structures surrounding the lumen of the olfactory pit.

Genes whose perturbation gives this phenotype (29):
- fgfr1a (fibroblast growth factor receptor 1a): (morphology) rw037Tg + MO1-fgfr1a ZDB-PUB-140318-14
- mur: (hypoplastic) mur<th257/th257> ZDB-PUB-970210-19
- foxj1b (forkhead box J1b): (ciliated olfactory receptor neuron poorly differentiated) foxj1b<sq5719/sq5719> ZDB-PUB-240126-5; (decreased size) foxj1b<sq5719/sq5719> ZDB-PUB-240126-5; (has fewer parts of type ciliated olfactory receptor neuron 9+2 non-motile cilium) foxj1b<sq5719/sq5719> ZDB-PUB-240126-5
- dync2i2 (dynein 2 intermediate chain 2): (non-motile cilium decreased length) WT + MO1-dync2i2 ZDB-PUB-090601-13; (axoneme swollen) WT + MO1-dync2i2 ZDB-PUB-090601-13
- lrrn1 (leucine rich repeat neuronal 1): (decreased size) rw034Tg; rw037Tg + MO1-lrrn1 ZDB-PUB-140318-14; (morphology) rw034Tg; rw037Tg + MO1-lrrn1 ZDB-PUB-140318-14; (shape) rw034Tg; rw037Tg + MO1-lrrn1 ZDB-PUB-140318-14
- anos1a (anosmin 1a): (split) jt0012Tg + MO2-anos1a ZDB-PUB-090526-33; (disorganized) jt0012Tg + MO2-anos1a ZDB-PUB-090526-33
- unm_tw17a: (hypoplastic) unm_tw17a<tw17a/tw17a> ZDB-PUB-970210-19
- rsph9 (radial spoke head component 9): (9+2 motile cilium decreased mobility) rsph9<uw208/uw208> ZDB-PUB-161001-5; (9+2 motile cilium absent) rsph9<uw208/uw208> ZDB-PUB-161001-5
- dync2h1 (dynein cytoplasmic 2 heavy chain 1): (axoneme swollen) WT + MO1-dync2h1 ZDB-PUB-090601-13; (non-motile cilium decreased length) WT + MO1-dync2h1 ZDB-PUB-090601-13
- kif17 (kinesin family member 17): (cilium decreased length) kif17<sa0119/sa0119> ZDB-PUB-120207-18
- foxp3a (forkhead box P3a): (inflamed) foxp3a<vcc6/vcc6> ZDB-PUB-170404-18; (T cell increased amount) foxp3a<vcc6/vcc6>; vcc4Tg/+ ZDB-PUB-170404-18; (has extra parts of type T cell) foxp3a<vcc6/vcc6>; vcc4Tg/+ ZDB-PUB-170404-18
- dync2li1 (dynein, cytoplasmic 2, light intermediate chain 1): (non-motile cilium decreased length) WT + MO1-dync2li1 ZDB-PUB-090601-13; (axoneme swollen) WT + MO1-dync2li1 ZDB-PUB-090601-13
- si:ch211-170a17.1 (si:ch211-170a17.1): (organization quality) rw034Tg; rw037Tg + MO1-lingo2a ZDB-PUB-140318-14; (shape) rw034Tg; rw037Tg + MO1-lingo2a ZDB-PUB-140318-14
- atf5a (activating transcription factor 5a): (olfactory receptor cell increased amount) AB + MO1-atf5a ZDB-PUB-220302-21; (olfactory receptor cell decreased amount) AB + MO1-atf5a ZDB-PUB-220302-21
- unm_tl43f: (aplastic) unm_tl43f<tl43f/tl43f> ZDB-PUB-970210-19
- unm_tc234e: (hypoplastic) unm_tc234e<tc234e/tc234e> ZDB-PUB-970210-19
- crb2b (crumbs cell polarity complex component 2b): (cilium increased length) crb2b<sa18042/sa18042> ZDB-PUB-170909-6
- unm_tc233b: (hypoplastic) unm_tc233b<tc233b/tc233b> ZDB-PUB-970210-19
- cdc16 (cell division cycle 16 homolog (S. cerevisiae)): (morphology) cdc16<s517/s517> (TL) ZDB-PUB-061227-18
- unm_tm79c: (hypoplastic) unm_tm79c<tm79c/tm79c> ZDB-PUB-970210-19
- fbl (fibrillarin rRNA 2'-O-methyltransferase): (disorganized) fbl<hi2581Tg/hi2581Tg> ZDB-PUB-180227-2
- crb2a (crumbs cell polarity complex component 2a): (cilium decreased length) crb2a<m98/m98> ZDB-PUB-170909-6; (ciliary shaft increased amount) crb2a<m98/m98> ZDB-PUB-170909-6; (ciliary shaft spatial pattern) crb2a<m98/m98> ZDB-PUB-170909-6
- dlx5a (distal-less homeobox 5a): (morphology) rw037Tg + MO1-dlx5a + MO3-dlx5a ZDB-PUB-140318-14
- mir34b (microRNA 34b): (cilium shortened) WT + MO1-mir34b ZDB-PUB-130703-10
- sox10 (SRY-box transcription factor 10): (microvillous olfactory receptor neuron disorganized) rw035Tg; rw037Tg + MO1-sox10 ZDB-PUB-130410-34; (lacks parts or has fewer parts of type olfactory epithelium microvillous olfactory receptor neuron) rw035Tg; rw037Tg + MO1-sox10 ZDB-PUB-130410-34; (microvillous olfactory receptor neuron disorganized) ba2Tg; rw035Tg + MO2-sox10 ZDB-PUB-130410-34; 3 more
- spint1a (serine peptidase inhibitor, Kunitz type 1 a): (morphology) spint1a<hi2217Tg/hi2217Tg> ZDB-PUB-070907-19
- homer2 (homer scaffold protein 2): (organization quality) rw034Tg; rw037Tg + MO1-homer2 ZDB-PUB-140318-14
- dnaaf11 (dynein axonemal assembly factor 11): (motile cilium decreased speed) dnaaf11<hi3308Tg/hi3308Tg> ZDB-PUB-130726-12
- kif3b (kinesin family member 3B): (cilium decreased amount) WT + MO3-kif3b + MO4-kif3b ZDB-PUB-120207-18; (cilium decreased length) WT + MO3-kif3b + MO4-kif3b ZDB-PUB-120207-18; (cilium decreased length) kif3b<jj203/jj203> ZDB-PUB-120207-18; 1 more

Identifier: ZFA:0000554
Synonyms: nasal epithelium; nasal sensory epithelium
Parent terms: is a anatomical entity; is a epithelium; part of peripheral olfactory organ
